action potential (GO:0001508)
Caenorhabditis elegans, WormEnrichr library Coexpression Predicted GO Biological Process 2018

Set type: genes predicted for the term from their co-expression with genes already linked to it

Genes (200):
aat-5, abts-3, ace-2, acy-1, acy-2, aex-3, aex-6, amt-3, avr-14, avr-15, bug-1, cab-1, cal-4, camt-1, cca-1, ccb-1, ccch-1, cccp-1, cdka-1, ceh-18, cfi-1, cha-1, che-12, cho-1, cka-2,
ckr-2, clip-1, cmk-1, cpna-4, cpna-5, daf-37, daf-5, daf-7, deg-3, dgk-1, dhhc-2, dkf-2, dlk-1, dop-1, dop-2, dop-3, dop-5, dyc-1, dyn-1, eat-4, egl-10, egl-19, egl-2, egl-21, egl-8,
F10E7.9, F21D12.3, F54C9.7, feh-1, flp-1, flp-11, flp-12, flp-13, flp-18, flp-3, flp-7, flp-8, frm-3, gar-1, gar-2, gbb-1, gbb-2, gcy-15, gcy-28, gcy-8, glc-3, glr-5, gnrr-4, gpa-3, gpa-7,
gpcp-1, grk-2, hda-4, hif-1, ida-1, ist-1, jnk-1, jph-1, K09E9.4, kcc-2, kcnl-2, kin-1, kin-2, kin-29, kin-36, klu-1, klu-2, kvs-1, lgc-38, lgc-39, lgc-46, lgc-50, lgc-56, lgc-58, lin-14,
lin-18, lin-2, lite-1, lron-14, M03C11.1, madd-4, marc-5, mca-3, mec-1, mec-18, mef-2, mgl-2, mgl-3, mrp-1, nac-3, nca-2, ncx-4, nep-2, nlg-1, nlp-1, nlp-14, npr-16, npr-18, npr-28, npr-3,
odr-3, olrn-1, pde-1, pde-3, pde-4, pdfr-1, pkc-1, plc-1, prdh-1, ptl-1, qui-1, rab-3, rab-37, rbf-1, rga-6, rimb-1, sad-1, saeg-1, sbt-1, scd-2, sem-4, slo-1, slo-2, snet-1, snf-11,
sng-1, snt-1, snt-3, snt-4, snt-5, snt-7, sol-1, syd-1, tag-180, tax-6, tbc-16, tbc-8, tig-2, tmc-1, tni-4, tom-1, tpa-1, trk-1, trp-1, trp-2, twk-17, twk-43, twk-7, twnk-1, tyra-3,
ubc-17, unc-10, unc-103, unc-104, unc-13, unc-14, unc-16, unc-17, unc-18, unc-2, unc-25, unc-36, unc-41, unc-43, unc-49, unc-58, unc-64, unc-7, unc-73, unc-77, unc-79, unc-80, unc-82, unc-9, Y42A5A.1
